Gene list: MP:0006113 abnormal heart septum morphology
Species: Mus musculus
Database: Enrichr library MGI Mammalian Phenotype 2017
Set type: genes associated with a phenotype

Genes (16):
- Akap12 (A kinase anchor protein 12)
- Kifap3 (kinesin-associated protein 3)
- Ptpn11 (protein tyrosine phosphatase, non-receptor type 11)
- Hand1 (heart and neural crest derivatives expressed 1)
- Pepd (peptidase D)
- Pcnt (pericentrin (kendrin))
- Tgfb2 (transforming growth factor, beta 2)
- Cfc1 (cryptic, EGF-CFC family member 1)
- Hey2 (hairy/enhancer-of-split related with YRPW motif 2)
- Pdgfra (platelet derived growth factor receptor, alpha polypeptide)
- Nkx2-5 (NK2 homeobox 5)
- Col1a1 (collagen, type I, alpha 1)
- Igf2 (insulin-like growth factor 2)
- Scn8a (sodium channel, voltage-gated, type VIII, alpha)
- Nipbl (NIPBL cohesin loading factor)
- Csrp3 (cysteine and glycine-rich protein 3)
